Gene list: Retinitis Pigmentosa
Species: Homo sapiens
Database: Enrichr library GeDiPNet 2023
Set type: genes associated with a disease
Resource: http://gedipnet.bicnirrh.res.in/

Genes (251):
RNASEH1, NDUFV1, PDAP1, HADH, SDCCAG8, IMPG2, PRPH2, FKRP, DHDDS, CNGA1, NDUFB11, ERCC3, CACNA1A, PEX1, MAK, USH1C, SLC37A3, NDUFS7, FLVCR1, MKS1, CNGB1, ZNF408, SCO1, CAV1, ARL3,
RDH12, IRX5, BBS1, NDUFA2, COXFA4, BBS4, SLC7A14, AMACR, IQCB1, BCS1L, LRAT, AGBL5, PDE6G, ECHS1, PRRT2, TRIM37, CLN3, NDUFA12, MT-ND6, NGLY1, TTC8, JAG1, CLRN1-AS1, RP9, MT-ND2,
CLRN1, ARL2BP, NDUFS3, CRB1, GUCA1A, SCN1A, EYS, CTNS, TTPA, NDUFV2, NR2E3, ALMS1, SLC19A3, PCARE, RRM2B, OFD1, BBS10, MMACHC, RP2, CERKL, ZNF513, POLR3A, COX15, BBS12, RDH5,
CROCC, C1QTNF5, MT-ND1, PROM1, RCBTB1, FSCN2, GSS, IDH3A, ZFYVE26, ATXN7, MT-TK, CDHR1, NDUFAF2, KIZ, IFT140, CCZ1B, REEP6, IDH3B, MTFMT, NRL, ARL13B, IMPDH1, DHX38, FOXI2, BBS9,
LZTFL1, TRIM32, WDPCP, COX8A, SLC19A1, PRPF4, VSX2, MERTK, LARGE1, COL18A1, SLC7A14-AS1, MT-TL1, MYO7A, SOX2, COL11A1, ARL6, CDH23, CA4, AIRE, MT-ND3, CYP27A1, RLBP1, CFAP410, CFAP418-AS1, CYP4V2,
CHM, AIPL1, MT-TW, PRPF31, POMT2, NDUFS1, KLHL7, RBP3, POMGNT1, SDHD, HK1, NDUFS2, MT-ATP6, CNGB3, PEX5, TMEM14B, CEP290, SDHA, PHF3, MT-TN, NCAPG2, ROM1, COX7B, WFS1, PDHA1,
POMT1, NDUFA10, HCCS, RGR, ARHGEF18, MFSD8, SPATA7, RBP4, NDUFAF6, COX14, IFT43, SNRNP200, KRTCAP3, TOPORS, TACO1, NIPAL1, PRPF6, MT-ND4, MKKS, GUCA1B, CRX, MT-TV, PEX2, PHYH, BBS7,
BEST1, PNPLA6, MT-ND5, PRDX1, RP1L1, SLC24A1, USH2A, PET100, COX10, CYGB, KIAA1549, IFT172, AHR, NAALADL1, SDHAF1, SAG, PDE6B, BBIP1, IFT27, NDUFS4, MSTO1, HADHB, ACOX1, SDHB, NEK2,
PRPF3, GARIN4, CFAP418, RPE65, NDUFA13, NDUFAF5, RPGR, ERCC8, LIPT1, COX20, HGSNAT, CDH23-AS1, FAM161A, SEMA4A, RP1, HADHA, RPGRIP1, COA8, ITGA4, MT-TS1, PDE6A, NPHP1, RHO, PRCD, UNC119,
AHI1, IFT88, NDUFA9, BBS5, GUCY2D, SURF1, ATP1A2, TUB, NDUFS8, TTLL5, ERCC6, PRPF8, PANK2, ZDHHC24, ABHD12, TULP1, COX6B1, FASTKD2, FOXRED1, PRTFDC1, UBAP1L, ATF6, BBS2, GMPPB, SCAPER,
ABCA4
